Gene group: Atg8 transferases (ATG8T)
Species: Drosophila melanogaster
Database: FlyBase gene groups
Identifier: FBgg0001221
Parent terms: subgroup of Ubiquitin-like protein transferases (ULT)

Members (3):
- Atg3 (Autophagy-related 3)
- Atg5 (Autophagy-related 5)
- Atg12 (Autophagy-related 12)
